Organism: Gallus gallus
Source: miEAA, miRBase Seed family mature

microRNAs (2):
gga-miR-1739, gga-miR-7442-5p

microRNA set: ACAGGAC
